MEND syndrome
Danio rerio, Alliance of Genome Resources disease annotations

A lipid metabolism disorder characterized by a defect in sterol biosynthesis that results in variable features including intellectual disability, short stature, scoliosis, digital abnormalities, cataracts, and dermatologic abnormalities that has material basis in hemizygous mutation in EBP on chromosome Xp11.23.

Identifier: DOID:0111865
Synonyms: EBP-related condition; male EBP disorder with neurological defects; male EBP disorder with neurologic defects; MEND
Parent terms: is a X-linked recessive disease; is a intellectual disability; is a steroid inherited metabolic disorder; is a syndrome; is a lipid metabolism disorder
Evidence codes: IEA electronic annotation

Associated genes (1):
- ebp (EBP cholestenol delta-isomerase): implicated via orthology, IEA based on EBP (Hsa)
